microRNA set: mesodermal cell differentiation (GO:0048333)
Species: Homo sapiens
Database: miEAA, GO Annotations indirect mature

microRNAs (451):
hsa-let-7a-2-3p, hsa-let-7a-3p, hsa-let-7a-5p, hsa-let-7b-3p, hsa-let-7b-5p, hsa-let-7c-3p, hsa-let-7c-5p, hsa-let-7d-5p, hsa-let-7e-5p, hsa-let-7f-1-3p, hsa-let-7f-5p, hsa-let-7g-3p, hsa-let-7g-5p, hsa-let-7i-5p, hsa-miR-1-3p, hsa-miR-101-3p, hsa-miR-103a-3p, hsa-miR-106a-5p, hsa-miR-106b-5p, hsa-miR-107, hsa-miR-10a-3p, hsa-miR-1178-3p, hsa-miR-1203, hsa-miR-1225-3p, hsa-miR-1233-3p,
hsa-miR-124-3p, hsa-miR-1244, hsa-miR-1245b-3p, hsa-miR-1247-3p, hsa-miR-1249-5p, hsa-miR-1252-3p, hsa-miR-1255a, hsa-miR-1255b-5p, hsa-miR-125a-3p, hsa-miR-125b-5p, hsa-miR-1267, hsa-miR-127-5p, hsa-miR-1273h-5p, hsa-miR-1286, hsa-miR-1287-5p, hsa-miR-1293, hsa-miR-1296-3p, hsa-miR-1297, hsa-miR-1304-5p, hsa-miR-130b-3p, hsa-miR-134-5p, hsa-miR-136-3p, hsa-miR-142-3p, hsa-miR-143-3p, hsa-miR-143-5p,
hsa-miR-144-5p, hsa-miR-145-5p, hsa-miR-1468-3p, hsa-miR-146a-5p, hsa-miR-146b-5p, hsa-miR-148a-3p, hsa-miR-148b-3p, hsa-miR-149-3p, hsa-miR-152-3p, hsa-miR-154-5p, hsa-miR-155-5p, hsa-miR-15a-5p, hsa-miR-15b-5p, hsa-miR-16-1-3p, hsa-miR-16-5p, hsa-miR-17-3p, hsa-miR-17-5p, hsa-miR-181a-5p, hsa-miR-181b-5p, hsa-miR-181c-5p, hsa-miR-181d-5p, hsa-miR-183-3p, hsa-miR-183-5p, hsa-miR-185-3p, hsa-miR-185-5p,
hsa-miR-186-5p, hsa-miR-18a-3p, hsa-miR-18a-5p, hsa-miR-18b-5p, hsa-miR-1910-5p, hsa-miR-1913, hsa-miR-192-5p, hsa-miR-194-5p, hsa-miR-195-5p, hsa-miR-196a-3p, hsa-miR-196a-5p, hsa-miR-196b-5p, hsa-miR-1976, hsa-miR-199a-3p, hsa-miR-199a-5p, hsa-miR-199b-3p, hsa-miR-199b-5p, hsa-miR-19a-3p, hsa-miR-19a-5p, hsa-miR-19b-1-5p, hsa-miR-19b-2-5p, hsa-miR-19b-3p, hsa-miR-202-3p, hsa-miR-204-5p, hsa-miR-2052,
hsa-miR-20a-5p, hsa-miR-20b-5p, hsa-miR-210-5p, hsa-miR-2114-5p, hsa-miR-215-5p, hsa-miR-218-5p, hsa-miR-219a-5p, hsa-miR-221-5p, hsa-miR-222-5p, hsa-miR-223-3p, hsa-miR-2277-5p, hsa-miR-23b-3p, hsa-miR-24-3p, hsa-miR-25-3p, hsa-miR-26a-5p, hsa-miR-26b-5p, hsa-miR-29a-3p, hsa-miR-29b-3p, hsa-miR-29c-3p, hsa-miR-300, hsa-miR-302a-3p, hsa-miR-302b-3p, hsa-miR-302c-3p, hsa-miR-302d-3p, hsa-miR-302e,
hsa-miR-30a-3p, hsa-miR-30a-5p, hsa-miR-30b-3p, hsa-miR-30c-1-3p, hsa-miR-30c-2-3p, hsa-miR-30c-5p, hsa-miR-30d-3p, hsa-miR-30e-3p, hsa-miR-3121-5p, hsa-miR-3122, hsa-miR-3135b, hsa-miR-3143, hsa-miR-3151-5p, hsa-miR-3173-3p, hsa-miR-3175, hsa-miR-3178, hsa-miR-3191-5p, hsa-miR-3199, hsa-miR-32-5p, hsa-miR-320a-3p, hsa-miR-324-3p, hsa-miR-326, hsa-miR-328-5p, hsa-miR-330-5p, hsa-miR-331-3p,
hsa-miR-335-3p, hsa-miR-335-5p, hsa-miR-338-3p, hsa-miR-33a-5p, hsa-miR-33b-3p, hsa-miR-33b-5p, hsa-miR-34a-5p, hsa-miR-34c-5p, hsa-miR-3529-3p, hsa-miR-3609, hsa-miR-3620-3p, hsa-miR-3622b-5p, hsa-miR-363-3p, hsa-miR-363-5p, hsa-miR-3648, hsa-miR-3652, hsa-miR-365a-5p, hsa-miR-365b-5p, hsa-miR-3661, hsa-miR-3662, hsa-miR-3663-3p, hsa-miR-367-3p, hsa-miR-367-5p, hsa-miR-3682-3p, hsa-miR-3688-3p,
hsa-miR-3689a-3p, hsa-miR-3689b-3p, hsa-miR-3689c, hsa-miR-370-3p, hsa-miR-371a-5p, hsa-miR-371b-5p, hsa-miR-372-3p, hsa-miR-372-5p, hsa-miR-373-3p, hsa-miR-373-5p, hsa-miR-375-3p, hsa-miR-381-3p, hsa-miR-381-5p, hsa-miR-383-3p, hsa-miR-3910, hsa-miR-3913-5p, hsa-miR-3919, hsa-miR-3929, hsa-miR-3934-5p, hsa-miR-3940-3p, hsa-miR-3978, hsa-miR-423-5p, hsa-miR-424-5p, hsa-miR-4257, hsa-miR-4261,
hsa-miR-4262, hsa-miR-4266, hsa-miR-4279, hsa-miR-4283, hsa-miR-4284, hsa-miR-4292, hsa-miR-4308, hsa-miR-432-3p, hsa-miR-4418, hsa-miR-4430, hsa-miR-4433a-3p, hsa-miR-4445-5p, hsa-miR-4447, hsa-miR-4450, hsa-miR-4452, hsa-miR-4457, hsa-miR-4458, hsa-miR-4465, hsa-miR-4466, hsa-miR-4468, hsa-miR-4472, hsa-miR-4478, hsa-miR-4481, hsa-miR-4483, hsa-miR-4489,
hsa-miR-4492, hsa-miR-4493, hsa-miR-4498, hsa-miR-449a, hsa-miR-449b-5p, hsa-miR-4500, hsa-miR-4501, hsa-miR-4505, hsa-miR-4506, hsa-miR-450a-1-3p, hsa-miR-4515, hsa-miR-4521, hsa-miR-4524a-3p, hsa-miR-455-3p, hsa-miR-4652-3p, hsa-miR-4652-5p, hsa-miR-4666a-3p, hsa-miR-4668-5p, hsa-miR-4694-5p, hsa-miR-4695-5p, hsa-miR-4697-3p, hsa-miR-4700-3p, hsa-miR-4706, hsa-miR-4709-3p, hsa-miR-4711-3p,
hsa-miR-4716-3p, hsa-miR-4720-3p, hsa-miR-4720-5p, hsa-miR-4722-3p, hsa-miR-4722-5p, hsa-miR-4723-5p, hsa-miR-4727-3p, hsa-miR-4728-5p, hsa-miR-4731-5p, hsa-miR-4735-3p, hsa-miR-4737, hsa-miR-4738-3p, hsa-miR-4740-3p, hsa-miR-4745-5p, hsa-miR-4746-5p, hsa-miR-4749-3p, hsa-miR-4749-5p, hsa-miR-4767, hsa-miR-4775, hsa-miR-4779, hsa-miR-4782-3p, hsa-miR-4796-3p, hsa-miR-4799-3p, hsa-miR-4804-3p, hsa-miR-485-5p,
hsa-miR-486-3p, hsa-miR-490-3p, hsa-miR-490-5p, hsa-miR-491-5p, hsa-miR-493-5p, hsa-miR-495-3p, hsa-miR-497-5p, hsa-miR-5001-3p, hsa-miR-5001-5p, hsa-miR-5003-3p, hsa-miR-5004-3p, hsa-miR-505-5p, hsa-miR-506-5p, hsa-miR-508-3p, hsa-miR-509-3-5p, hsa-miR-509-5p, hsa-miR-513c-5p, hsa-miR-514b-5p, hsa-miR-518c-5p, hsa-miR-519a-3p, hsa-miR-519b-3p, hsa-miR-519c-3p, hsa-miR-519d-3p, hsa-miR-520a-3p, hsa-miR-520b-3p,
hsa-miR-520c-3p, hsa-miR-520d-3p, hsa-miR-520d-5p, hsa-miR-520e-3p, hsa-miR-520f-3p, hsa-miR-524-5p, hsa-miR-526b-3p, hsa-miR-539-5p, hsa-miR-543, hsa-miR-548ac, hsa-miR-548ah-3p, hsa-miR-548ah-5p, hsa-miR-548aj-5p, hsa-miR-548am-3p, hsa-miR-548ar-3p, hsa-miR-548at-5p, hsa-miR-548aw, hsa-miR-548az-5p, hsa-miR-548bb-3p, hsa-miR-548d-3p, hsa-miR-548f-5p, hsa-miR-548g-5p, hsa-miR-548h-3p, hsa-miR-548n, hsa-miR-548o-3p,
hsa-miR-548t-5p, hsa-miR-548x-5p, hsa-miR-548z, hsa-miR-5582-5p, hsa-miR-5588-5p, hsa-miR-5680, hsa-miR-5681b, hsa-miR-5693, hsa-miR-5698, hsa-miR-5787, hsa-miR-580-3p, hsa-miR-581, hsa-miR-589-5p, hsa-miR-591, hsa-miR-592, hsa-miR-605-3p, hsa-miR-6089, hsa-miR-6090, hsa-miR-6126, hsa-miR-615-3p, hsa-miR-615-5p, hsa-miR-616-5p, hsa-miR-627-3p, hsa-miR-629-3p, hsa-miR-631,
hsa-miR-633, hsa-miR-636, hsa-miR-647, hsa-miR-648, hsa-miR-649, hsa-miR-6499-3p, hsa-miR-6502-3p, hsa-miR-6513-3p, hsa-miR-6513-5p, hsa-miR-665, hsa-miR-6727-3p, hsa-miR-6731-5p, hsa-miR-6744-5p, hsa-miR-6745, hsa-miR-6746-5p, hsa-miR-6747-3p, hsa-miR-675-5p, hsa-miR-6756-5p, hsa-miR-6760-5p, hsa-miR-6764-3p, hsa-miR-6766-3p, hsa-miR-6766-5p, hsa-miR-6771-5p, hsa-miR-6777-5p, hsa-miR-6778-3p,
hsa-miR-6779-5p, hsa-miR-6780a-5p, hsa-miR-6783-5p, hsa-miR-6784-3p, hsa-miR-6785-5p, hsa-miR-6787-3p, hsa-miR-6788-5p, hsa-miR-6791-3p, hsa-miR-6791-5p, hsa-miR-6794-5p, hsa-miR-6795-5p, hsa-miR-6797-5p, hsa-miR-6799-5p, hsa-miR-6804-5p, hsa-miR-6807-5p, hsa-miR-6808-3p, hsa-miR-6824-3p, hsa-miR-6824-5p, hsa-miR-6825-5p, hsa-miR-6829-3p, hsa-miR-6830-3p, hsa-miR-6836-3p, hsa-miR-6838-5p, hsa-miR-6840-3p, hsa-miR-6842-3p,
hsa-miR-6844, hsa-miR-6846-3p, hsa-miR-6847-5p, hsa-miR-6852-5p, hsa-miR-6857-5p, hsa-miR-6859-3p, hsa-miR-6862-3p, hsa-miR-6865-3p, hsa-miR-6869-5p, hsa-miR-6870-5p, hsa-miR-6878-5p, hsa-miR-6883-5p, hsa-miR-6884-5p, hsa-miR-6885-3p, hsa-miR-6885-5p, hsa-miR-6887-5p, hsa-miR-6889-5p, hsa-miR-6891-5p, hsa-miR-6894-5p, hsa-miR-7106-5p, hsa-miR-7109-5p, hsa-miR-7111-5p, hsa-miR-7152-3p, hsa-miR-7153-5p, hsa-miR-7160-5p,
hsa-miR-7162-3p, hsa-miR-760, hsa-miR-762, hsa-miR-764, hsa-miR-767-5p, hsa-miR-769-5p, hsa-miR-7704, hsa-miR-7973, hsa-miR-7977, hsa-miR-8052, hsa-miR-8055, hsa-miR-8062, hsa-miR-8073, hsa-miR-8085, hsa-miR-873-5p, hsa-miR-887-5p, hsa-miR-891b, hsa-miR-892c-5p, hsa-miR-9-3p, hsa-miR-92a-2-5p, hsa-miR-92a-3p, hsa-miR-92b-3p, hsa-miR-93-5p, hsa-miR-941, hsa-miR-98-3p,
hsa-miR-98-5p
